Relations of Homo sapiens DYM in curated interaction databases, through Pathway Commons

DYM interacts with AGK (BioGRID) [PMID 33961781]; ALDH3A2 (BioGRID) [PMID 33961781]; AQP3 (BioGRID) [PMID 33961781]; AVPR2 (BioGRID) [PMID 33961781]; B3GAT3 (BioGRID) [PMID 33961781]; BTNL9 (BioGRID) [PMID 33961781]; C11orf87 (BioGRID) [PMID 33961781]; C3orf18 (BioGRID) [PMID 33961781]; C5AR1 (BioGRID) [PMID 33961781]; CCR6 (BioGRID) [PMID 33961781]; CD40 (BioGRID) [PMID 33961781]; CD70 (IntAct/BioGRID) [PMID 28514442, 33961781]; CFTR (IntAct/BioGRID) [PMID 26618866]; CHRM3 (IntAct/BioGRID) [PMID 28514442, 33961781]; COMTD1 (BioGRID) [PMID 33961781]; COX6B1 (BioGRID) [PMID 33961781]; DGCR2 (BioGRID) [PMID 33961781]; DSG4 (BioGRID) [PMID 33961781]; DUSP14 (BioGRID) [PMID 33961781]; DUSP28 (BioGRID) [PMID 27432908]; EFNA4 (BioGRID) [PMID 33961781]; EFNB1 (BioGRID) [PMID 33961781]; EPHA1 (IntAct/BioGRID) [PMID 28514442, 33961781]; F2RL1 (BioGRID) [PMID 33961781]; FAM174A (BioGRID) [PMID 33961781].
DYM interacts with FFAR1 (BioGRID) [PMID 33961781]; FPR1 (BioGRID) [PMID 33961781]; FPR2 (IntAct/BioGRID) [PMID 28514442, 33961781]; FZD10 (IntAct/BioGRID) [PMID 28514442]; GAPDHS (BioGRID) [PMID 33961781]; GCGR (BioGRID) [PMID 33961781]; GOLM1 (IntAct) [PMID 21280149]; GPR17 (BioGRID) [PMID 33961781]; GPR182 (BioGRID) [PMID 33961781]; GPR84 (BioGRID) [PMID 33961781]; HADHB (BioGRID) [PMID 33961781]; HCST (BioGRID) [PMID 33961781]; HHIPL1 (BioGRID) [PMID 33961781]; HNRNPL (BioGRID) [PMID 28611215]; HS2ST1 (IntAct/BioGRID) [PMID 26186194, 28514442, 33961781]; IL2RA (BioGRID) [PMID 33961781]; MLNR (BioGRID) [PMID 33961781]; MRS2 (BioGRID) [PMID 33961781]; OPALIN (BioGRID) [PMID 33961781]; OPRL1 (BioGRID) [PMID 33961781]; OPRM1 (IntAct/BioGRID) [PMID 28514442]; P2RY10 (BioGRID) [PMID 33961781]; P2RY12 (IntAct/BioGRID) [PMID 26186194, 28514442]; P2RY2 (BioGRID) [PMID 33961781]; P2RY6 (IntAct/BioGRID) [PMID 30833792].
DYM interacts with P2RY8 (BioGRID) [PMID 33961781]; PGAM4 (BioGRID) [PMID 33961781]; PILRB (BioGRID) [PMID 33961781]; PKP3 (BioGRID) [PMID 33961781]; PLCD1 (BioGRID) [PMID 33961781]; PLD6 (BioGRID) [PMID 35007762]; PLEKHA4 (BioGRID) [PMID 31091453]; PNKD (IntAct/BioGRID) [PMID 26186194, 28514442]; PNPT1 (BioGRID) [PMID 35831314]; PPIB (IntAct) [PMID 21280149]; PTGER3 (BioGRID) [PMID 26186194]; PTH1R (BioGRID) [PMID 33961781]; PTPRN (BioGRID) [PMID 27432908]; S1PR1 (BioGRID) [PMID 33961781]; SIGLECL1 (IntAct/BioGRID) [PMID 28514442, 33961781]; SLC18A2 (BioGRID) [PMID 33961781]; SLC27A2 (BioGRID) [PMID 33961781]; SLCO1B1 (IntAct/BioGRID) [PMID 28514442]; SLCO1B3 (BioGRID) [PMID 33961781]; SPN (BioGRID) [PMID 33961781]; TNFSF13B (IntAct/BioGRID) [PMID 28514442]; TPST2 (BioGRID) [PMID 33961781]; TRIM67 (BioGRID) [PMID 36215168]; TYROBP (BioGRID) [PMID 33961781]; UNC93B1 (IntAct/BioGRID) [PMID 30833792].
DYM interacts with VIPR1 (IntAct/BioGRID) [PMID 28514442, 33961781]; VIPR2 (IntAct/BioGRID) [PMID 28514442, 33961781]; VSIG2 (BioGRID) [PMID 26186194].